Gene set: DNA-directed DNA polymerase activity (GO:0003887)
Species: Danio rerio
Database: FishEnrichr library GO Molecular Function 2018
Set type: genes annotated to a Gene Ontology molecular function

Genes (13):
polb, pold1, pold2, pole, pole2, polg, polh, polk, poll, poln, polq, primpol, si:dkey-28b4
